Organism: Homo sapiens
Source: Harmonizome dataset COMPARTMENTS Curated Protein Localization Evidence Scores
Set type: cellular component
Association: protein-cellular component associations by integrating evidence from manual literature curation
Measurement: association by literature curation

Genes (819):
CYP11B2, POLA1, NUP88, UBIAD1, AQP1, ERAL1, EGFR, BNIP3, UQCR11, BNIP2, PARP1, BNIP3L, IMMT, MSTO1, TRIAP1, SLC8B1, CYB5R3, MVP, ACAD11, RBM15, DTL, ATP5MF, PAFAH1B1, STARD13, USP30,
SHMT2, BNIP1, REEP1, UQCRH, UQCRB, PRICKLE1, AGPAT3, SDHA, SDHC, SDHB, SDHD, ADRA1A, ADRA1B, NUP50, UQCRQ, PNPT1, MAVS, MAPK8IP1, LBR, ZFYVE1, NUP133, NDUFAF5, NDUFAF4, NDUFAF6, NDUFAF1,
NDUFAF3, ATP11B, TIMM50, TOMM5, MTG1, NDUFS5, NDUFA11, NDUFA12, NDUFA13, DIABLO, ATP5MG, PMPCA, BAD, BAX, LTC4S, AKAP6, NTRK1, SLC67A1, UCP2, PLA2G4B, NDUFS4, ATP5PF, ATP5ME, ATP5PD, ATP5PO,
ATP5F1B, ATP5F1E, ATP5F1D, NDUFS3, NDUFS2, NDUFS1, TIMM17A, TIMM17B, FUNDC1, WDFY3, TIMM23, AK2, ALOX5AP, SUN2, TRAP1, SUN1, GPER1, OMA1, CYP11B1, TBC1D20, NUP43, DNM1L, SRC, CISD2, UQCRC1,
MPV17, UQCRC2, NDC1, TRIM27, COX4I1, COX4I2, TMPO, CANX, MTG2, ATRAID, STOML2, SIRT5, SIRT1, JMJD7-PLA2G4B, SEC13, VRK2, COQ7, VAMP1, SMDT1, RNF5, LEMD3, ATP1B4, NEU4, EIF5A, YME1L1,
HSD3B2, ATP5MC3, ATP5MC2, HSD3B1, CYP27B1, PML, NNT, MYO1C, LGALS3, LRPPRC, LEMD2, S100A6, NDUFA5, COX18, COXFA4, COX10, NDUFA7, COX15, NDUFA6, SLC25A20, TOR1B, TMEM70, SENP2, RGPD8, NDUFA2,
NDUFA3, COA3, COA1, NDUFV2, MX2, MCU, NDUFA9, DNASE1, NDUFA8, NDUFA1, MTA1, PARP16, ATF2, PHB1, NELL1, PSEN1, RANBP17, SLC25A22, EPC1, SLC25A21, SLC25A26, SLC25A27, NME4, MICU2, MICU1,
MARCHF5, PSEN2, GLE1, WTAP, UQCRFS1, RTN4, CPT2, SLC25A3, CPOX, GATM, MFF, TNMD, TREX1, PRELID1, LETM1, XPO7, MT-ATP8, RNF43, ABCF1, ATAD3A, NDUFB9, NDUFB8, NDUFB7, NDUFB6, NDUFB5,
NDUFB4, NDUFB3, NDUFB2, CENPF, COTL1, TXNDC12, LRRC59, SORD, HADHB, GK, DHRS2, UCP1, TPR, CTDNEP1, FBXL4, TOMM20, AIFM2, NDUFB1, CKMT1B, CHCHD4, CYCS, PLD6, RNF185, TOR1AIP2, ABCB10,
ARL2, COX8A, RAN, COX8C, DDX3X, ALOX5, TMEM43, CEP89, BLOC1S1, CYC1, MCUR1, NDUFV1, NDUFV3, CCND2, TYMS, EMD, MAOB, MAOA, MRPL19, ATP5PB, MYO6, MYOF, MYOC, TIMM10, RMDN3,
CHKB, GFER, NDUFAB1, LRRK2, NUP42, ABCB7, ABCB6, HK2, HK1, GDAP1, AHRR, DHCR7, CYP27A1, TTC19, TIMM21, PLPP7, CKMT1A, OPA1, RNF144B, ATP5MC1, HTRA2, MCL1, NDUFB10, BOK, NDUFB11,
NUP107, SUOX, STX17, FKBP8, DUX4L6, ETFDH, AAAS, TIMM44, C19orf12, PI4KB, MRTFA, ATP5F1C, NPC1, CNEP1R1, CRIPTO, ASPNAT, BCL2, VDAC3, SLC25A4, SLC25A32, SLC25A5, SLC25A6, SLC25A1, SLC25A2, SEPHS1,
GCHFR, NUP62, SLC25A31, MCM3AP, MTFP1, MCUB, SPATA18, SPART, COX5A, COX5B, NUP37, NUP35, FECH, ACSL4, CKMT2, RANBP2, PINK1, NDUFA10, DHFR2, BID, SYNE1, SYNE2, SYNE3, DDX19B, COX6B2,
SLC25A10, SLC25A11, NUP98, RAB11FIP5, FPGS, RPS6KB1, SCRN1, SUMO1, MIEF1, MIEF2, ANXA11, NRM, NUP214, FIS1, RHOT1, RHOT2, NUP93, SMAD1, SMAD3, TMEM97, TXLNG, COX7A2, COX7A1, NDUFS8, ALAS2,
NDUFS7, ACADVL, LMNB2, LMNB1, NDUFS6, NUP85, ALDH18A1, SLC25A15, CLIC1, SEH1L, RSAD2, ABCG2, NUP160, SLC25A19, REXO2, ATP5F1A, LMNA, DMPK, JMJD7, VAT1, ABL1, NUP155, TMEM18, CBX3, NUP153,
AIFM1, BCL2L1, NDUFC2, COX6A1, OXA1L, TOMM34, COX6C, COQ4, CDK4, MUL1, COX6A2, CHCHD6, ARL2BP, AHCTF1, HTATIP2, NUP205, CYP11A1, NDUFC1, TMEM11, SIGMAR1, NXT1, TNKS, SLC25A12, DNAJC2, BMF,
SLC25A13, NUP54, SQOR, MOAP1, SLC25A16, SORL1, KPNB1, L2HGDH, SAMM50, TSPO, SENP1, FZR1, BBC3, GUCY2F, GUCY2D, PTGER3, TMEM38A, TMEM38B, STING1, ZNF224, TIMM13, COX7C, COX7B, NUP58, GHRHR,
ATP5MJ, TOMM70, PANK2, OSBPL6, SP140, ATP5MK, TAMM41, PAK1, PPP2R2B, COASY, TAFAZZIN, DISP3, PPOX, CPT1A, MATR3, AIFM3, OSBPL3, RAE1, HADHA, HCCS, PHB2, RANBP1, UCP3, UQCC2, SNUPN,
RECQL5, NUTF2, NSMF, VDAC1, CASP8, ACSL1, RAF1, RB1CC1, SLC30A1, ATCAY, LPIN1, VDAC2, CRLS1, DTX2, BCS1L, TIMM22, MED7, ABCF2, SLC16A3, CYB5A, COX6B1, STAR, FAM156A, CDS2, NLRX1,
TNKS2, IPO5, CEP70, AKIRIN1, ABCB8, PMAIP1, MAPKAPK3, APP, CUEDC2, KLK6, CYP24A1, MLIP, CHCHD3, PHF20, IPO7, COX7A2L, DHRS4, YBX1, CBX5, PARL, IFI27, SLC9B2, XPO1, HAX1, MTX2,
BRAP, GPD2, PCM1, TIMM10B, RCC1, TUBB, MRPS15, TOMM7, MRPS14, AGPAT5, NUP210, PGS1, GCH1, GCOM1, MFN2, SYNE4, HSD17B1, ANXA4, WDR3, CERS2, CDC14B, PUM2, CEP170, UQCR10, DHODH,
IMMP2L, TOMM40, SOD1, RANGAP1, ZC3HC1, TYRO3, POM121, TOMM22, PRODH, CLPX, FAM76B, GTPBP4, RNF6, COQ2, MRPS23, AGFG1, ATF6, GNAZ, TIMM8B, NUP188, TIMM9, ACACB, MGARP, KAT8, TOR1A,
KPNA5, KPNA4, KPNA3, KPNA1, BRIP1, RPS6KA2, SREBF1, TIMM8A, APEH, TMC6, BCL2L11, GPAT2, SURF1, NSD2, TMC8, AEN, AK9, PLA2G4A, CAPG, OGDH, MRTO4, RAP1GAP2, ADAP2, KMO, GPAM,
DGKH, CENPT, LETM2, CIDEA, SLC25A52, MTOR, SLC25A46, LETMD1, SLC25A14, SLC25A53, P2RX7, DMAC2L, EIF5A2, CRAT, GK3, SLC25A51, IMMP1L, DUSP21, DDX19A, BCL2A1, ACSL6, SLC25A35, ACSL3, SLC25A34, SLC25A37,
SLC25A36, SLC25A30, SLC25A39, SLC25A38, PRELID3A, ACSL5, MPC1, PTPMT1, MTCH2, MTCH1, MTARC1, GK2, MTARC2, GHITM, TMEM126A, SPATA19, MPC2, PRELID3B, MYO19, P2RX2, P2RX5, P2RX4, P2RX6, SH3GLB1, MRS2,
PGR, DNAJC15, BCL2L2, DNAJC19, P2RX3, P2RX1, BCL2L10, HIGD2A, HSPD1, MTX1, ST20, FGR, ITPR3, CYB5B, BAK1, SLC25A33, SLC25A18, SLC25A25, MLXIP, THEM4, MFN1, ROMO1, SLC25A29, COQ10B, COQ10A,
SLC25A28, EXOG, POM121C, TOMM40L, SLC25A48, MICOS10, NOA1, MTX3, GUF1, PRELID2, PGAM5, MTHFD2L, ATAD3B, HIGD1A, SFXN4, SLC25A44, GIMAP5, SLC44A1, BRI3BP, SLC25A47, MGST3, RETSAT, SLC25A40, CHDH, CISD1,
MGST2, SNN, MACO1, CPT1C, SLC25A23, AKAP1, MGST1, SLC25A41, SLC25A45, SPNS1, COX11, SDHAF3, SLC25A24, SLC25A43, APOOL, SLC25A42, EPHA4, CACYBP, ASS1, TIMM23B, LYN, ALDH3A2, PPIF, SCO1, DHRS1,
HADH, ACADL, ACADS, FANCL, OSBPL8, ABCA8, CST3, COX7B2, RAC2, GOT2, CNP, PAM16, GMCL1, SHISA5, COX16, DPY19L2, MYORG, COX17, GPX4, DAG1, SNPH, PDK4, IGF2R, SUCLG1, SLC3A1,
UNC50, NDEL1, MCCC1, PC, FAHD1, GRPEL2, REPIN1, ACAT1, ABCD3, SFXN1, SFXN2, SFXN5, WASF1, ITGA2, LMNTD1, CAT, SLC2A9, MNS1, BCHE, CPS1, PMPCB, AFG3L2, KCNH2, OTC, BIK,
NIPSNAP1, IDH2, CLGN, PTGES, DNAJC11, CIAPIN1, HMGCS2, TMEM201, UACA, SLC11A1, NPHS1, GCDH, KCNJ11, MPST, ARMCX3, HAAO, CMTM3, NAV3, SCGB1A1, PLA2G4C, ACAA2, GJA1, EDNRB, EDNRA, LDHD,
SUN3, BDH1, FNDC1, ABCA12, TST, TXNIP, PLAAT1, ENY2, MDH2, ERN1, NUP62CL, SYNJ2BP, FDXR, POLG, DTYMK, ATP5F1EP2, MRPL17, APEX2, GSTK1, HERC2, CABS1, NUCB2, SGMS2, ITPR1, OCIAD2,
HSD17B10, EFHD1, TOMM6, PRKCZ, HMGCL, ANXA1, SARM1, SCO2, ECI1, HSD17B8, ANXA7, NXF1, SOX10, SNCA, ZFTRAF1, FAF1, TOMM20L, SOD2, RRM1

Set: envelope
A multilayered structure surrounding all or part of a cell; encompasses one or more lipid bilayers, and may include a cell wall layer; also includes the space between layers. (Gene Ontology, GO_0031975)
